Organism: Homo sapiens
Source: DGIdb

Targets (10):
- SCN8A (sodium voltage-gated channel alpha subunit 8): blocker; ChEMBL
- SCN11A (sodium voltage-gated channel alpha subunit 11): blocker; ChEMBL
- SCN3A (sodium voltage-gated channel alpha subunit 3): blocker; ChEMBL
- SCN1A (sodium voltage-gated channel alpha subunit 1): blocker; ChEMBL
- SCN10A (sodium voltage-gated channel alpha subunit 10): blocker; ChEMBL
- SCN7A (sodium voltage-gated channel alpha subunit 7): blocker; ChEMBL
- SCN2A (sodium voltage-gated channel alpha subunit 2): blocker; ChEMBL
- SCN5A (sodium voltage-gated channel alpha subunit 5): blocker; ChEMBL
- SCN4A (sodium voltage-gated channel alpha subunit 4): blocker; ChEMBL
- SCN9A (sodium voltage-gated channel alpha subunit 9): blocker; ChEMBL

Compound: PROPOXYCAINE HYDROCHLORIDE
